Organism: Mus musculus
Source: Mouse Genome Informatics, Mammalian Phenotype annotations of single-gene genotypes

Genes whose perturbation gives this phenotype (4):
- Isl1 (ISL1 transcription factor, LIM/homeodomain): Isl1<tm1Tmj>/Isl1<tm1Tmj> PMID:14667410
- Apela (apelin receptor early endogenous ligand): Apela<tm1.2Brre>/Apela<tm1.2Brre> PMID:28663440
- Arpc5 (actin related protein 2/3 complex, subunit 5): Arpc5<em1.1Mway>/Arpc5<em1.1Mway> PMID:37382373
- Gng5 (G protein subunit gamma 5): Gng5<tm1.1Rbs>/Gng5<tm1.1Rbs> PMID:24599258

Phenotype: absent cardiac outflow tract
absence of or complete failure to form the common arterial trunk that normally forms the aorta and pulmonary artery and the ventricular outflow regions
Identifier: MP:0014044
Synonyms: absent fetal outflow tract; absent foetal outflow tract; absent heart outflow tract
Parent terms: is a abnormal cardiac outflow tract development
